Transcription factor: ERF (ETS2 repressor factor)
Species: Homo sapiens
Database: ChEA3 tissue library, brain
Content: genes co-expressed with the factor in samples of this tissue

Co-expressed genes (300):
PRKCSH, ARHGDIA, ACTN4, GANAB, PRRC2A, TMEM259, U2AF2, SEPTIN9, MAZ, RAVER1, NACC1, BSG, P4HB, INTS1, FURIN, CALR, SLC4A2, TRIM28, ZYX, PKN1, NUCB1, SEC61A1, SCAF1, RAB5C, FSCN1,
PLXNB2, NDST1, ACADVL, PIEZO1, AGRN, ARFGAP1, PLEC, LLGL1, TSSK5P, AKT1, FLNA, RAB1B, HNRNPL, LASP1, ANAPC2, PPP6R1, SELENON, RUSF1, SBNO2, CENPB, LAMP1, EIF4G1, TLN1, TTYH3, GNAI2,
CAPNS1, PKM, CHPF, CIC, IRF2BP1, EEF2, LMF2, ISY1-RAB43, PPAN-P2RY11, LAMA5, SCARF2, SF3A2, BTBD2, SCRIB, CNOT12, ZBTB7B, CTSD, LTBP3, ATXN2L, FADS2, NFE2L1, NCOR2, GIPC1, BAG6, NIBAN2,
GPC1, CAPN1, ZNF865, CDC42EP1, ADAM15, SNRNP70, FBRS, TEKTIP1, RHOC, SMG5, ATN1, TAGLN2, GNB2, ANKRD52, PLXND1, NDOR1, MSN, TIMP2, RPS6KA4, LAMB2, PNPLA6, TAOK2, CLPTM1, SLC7A5, STRN4,
TMEM132A, SENP3, PSMD3, DAG1, PSAP, OGFR, EHBP1L1, EFEMP2, SBF1, TGFB1, UPF1, FKBP10, INPPL1, CLIC4, POLR2A, GRN, SLC12A4, CHPF2, ARHGEF1, UBA1, TESK1, MYH9, TFE3, KHSRP, HDLBP,
GALNT2, PTPA, FASN, ZC3H7B, PCDHGC3, HDGF, MEGF8, MAFK, MYO9B, GRINA, PDIA3, CSPG4, LMNB2, WDR1, MTSS2, CD81, CIZ1, USP5, BCL9L, MAP2K2, TRIM47, CADM4, MGAT4B, RRBP1, INF2,
FKBP8, PFN1, HLA-C, ARHGEF2, MCL1, LRP1, GNB1, MFGE8, ITGA7, DCAF15, CARM1, NUMA1, AP2A1, SLC34A3, SLC39A7, TNRC18, KDM5C, FLNC, PRR12, DDR1, GJD3, FBXW5, USF2, HLA-A, IRAK1,
CDC37, ZMIZ2, LENG8, SPEG, NLGN2, CLUH, OBSL1, CAPN2, CLIP2, HNRNPUL1, TRAF7, PLXNB1, ECE1, RHOB, MLF2, TICAM1, EIF4H, COL16A1, ANXA6, PLCG1, SHC1, SLC38A10, MAN1B1, SUN2, PFKL,
PACS1, APLP2, SF1, SDF4, RIC8A, CTSZ, GSK3A, MBOAT7, MRC2, ZNF358, GAS2L1, DVL1, SSH3, DMPK, COL4A2, PLD3, S100A16, YKT6, CD151, EIF3B, PITPNM1, GRK2, PPP1R12C, TPD52L2, ACTN1,
FLII, MOGS, FAM20C, LIMK1, COL18A1, CAVIN1, FZR1, MMP14, CHERP, PCNX3, CCAR2, SREBF2, IDUA, RAPGEF1, OGDH, IGFBP2, SYMPK, BLTP2, HDAC10, TMEM94, FLNB, PPDPF, EML3, SLC75A1, SERPINH1,
TUBB4B, SLC9A3, NOMO1, ARAP1, LRP10, LRRC4B, DPP7, PDGFRB, PKD1P1, TCIRG1, RP11-958N24.1, PFKP, FASTK, TBC1D9B, GNAS, MIB2, GAL3ST2, MAF1, ARHGEF17, SEC16A, LRRC59, SND1, SMTN, KIF1C, ARHGAP23,
SQSTM1, PEA15, EXOC7, WDR6, EPS8L2, MGRN1, SDC3, TPM4, CERS2, XAB2, MYOF, CPSF1, SGTA, PARP10, PXN, ITPR3, DAPK3, MAP4, AP2B1, LGALS1, LZTS2, AP2M1, PRKACA, MAN2B1, EVI5L
